regulation of fatty acid beta-oxidation
Macaca mulatta, Gene Ontology annotations

Any process that modulates the frequency, rate or extent of fatty acid bbeta-oxidation.

Identifier: GO:0031998
Parent terms: is a regulation of fatty acid oxidation; is a regulation of lipid catabolic process
Regulates: regulates fatty acid beta-oxidation
Child terms with annotated genes: negative regulation of fatty acid beta-oxidation (4); positive regulation of fatty acid beta-oxidation (6)
Aspect: biological process
Evidence codes: IBA biological aspect of ancestor; IEA electronic annotation

Genes annotated directly (4):
- LONP2 (lon peptidase 2, peroxisomal): involved in, IEA
- ABCB11 (ATP binding cassette subfamily B member 11): involved in, IEA
- ABCD1 (ATP binding cassette subfamily D member 1): involved in, IEA
- TYSND1 (trypsin like peroxisomal matrix peptidase 1): involved in, IBA; IEA

Further genes annotated to more specific terms (8):
ABCD2 ACACB AKT1 AKT2 ETFBKMT IRS1 IRS2 PLIN5
